COMMD3 (Homo sapiens): relations recorded in MSigDB transcription factor motif sets

COMMD3 has its expression controlled by ARNT; ESR1; ESRRA; FOXO4; LEF1; MAX; MYB; MYC; PBX1; PITX2; REPIN1; RUNX2; SOX5; SREBF1; SRY; TFDP1.